S-nitrosoglutathione reductase (NADH) activity
Aspergillus nidulans FGSC A4, Gene Ontology annotations

Catalysis of the reaction: S-nitrosoglutathione + NADH + H+ = S-(hydroxysulfenamide)glutathione + NAD+.

Identifier: GO:0080007
Parent terms: is a oxidoreductase activity, acting on the CH-OH group of donors, NAD or NADP as acceptor
Aspect: molecular function
Evidence codes: IEA electronic annotation

Genes annotated directly (1):
- ANIA_07632 (bifunctional alcohol dehydrogenase/S-(hydroxymethyl)glutathione dehydrogenase): enables, IEA
